Stickler syndrome
Homo sapiens, Enrichr library Rare Diseases GeneRIF ARCHS4 Predictions

Set type: genes associated with a disease
Resource: https://www.ncbi.nlm.nih.gov/gene/about-generif

Genes (200):
COL5A2, TLN2, IGF2BP2, SCARF2, IGDCC3, MAGED2, COL4A5, SEPTIN2, DOCK1, SDK1, IL17RD, EPB41L2, KIF26B, CCDC183, LAMA4, CDH11, PTH1R, MEGF8, TSPAN18, TJP1, MAP4K4, ADAMTS7, SMOC2, MRC2, SEPTIN11,
ARMCX2, PTMS, ZNF608, TENM3, LIFR, VGLL4, GLI3, COL3A1, TPO, SALL2, HIP1, SFRP1, ARHGAP35, TMTC2, CDON, ROBO1, CRB2, NINL, KIF1B, SOX10, FMNL2, WASF3, ITSN1, PTN, COL2A1,
SH3PXD2B, ZNF423, SLC12A4, CALD1, SELENON, PLEKHA8, FOXP4, LZTS2, ALPK2, NID2, FBXL7, COL4A2, PRRC2B, VANGL2, BOC, LRRN1, ADGRL3, GREB1L, MDK, FBN2, EDNRA, IGFBP2, TMEM98, TMEFF1, B4GALNT4,
YAP1, MPZ, MFAP2, ACSS3, MACROH2A2, PRRX1, MPDZ, COL11A1, COL16A1, FSTL1, NEO1, GTF2IP4, LAMC1, CPXM1, EFEMP2, PTPN13, GTF2I, APP, SMO, PTPRD, CUL7, RERE, GPC6, LRP6, COL18A1,
PALM2AKAP2, NLGN2, PLXNB1, WLS, SDK2, PTPRS, SPARC, EFS, TPM1, PTK7, RABGAP1, ADAMTS12, SERPINF1, FRMD4A, MMP15, FIGNL2, TSPAN9, FOXE1, MYH10, LAMB1, ADCY6, RCN1, NES, ARHGEF40, RELN,
CDH2, LRP2, AFDN, WDR27, COL1A2, FRAS1, PHLDB1, SDC2, LAMB2, FKBP10, C1orf198, FGFR1, AIF1L, ZNF704, FAT3, APOD, CNN3, COL26A1, COL5A1, PDGFRB, PLCG1, NOTCH3, MEST, COL4A6, PRTG,
PKDCC, AGPAT4, FZD3, CTNNB1, DENND2B, GPC3, ZNF532, ARHGEF17, SASH1, SMARCA1, CACHD1, ASAP3, RCOR2, QKI, FERMT2, NYNRIN, FZD2, ADGRL2, EFNB2, COL27A1, MDFI, PXDN, LLGL1, CDC42BPB, LRP1,
ZMYM3, MACF1, TNFRSF19, PTPRG, TTYH3, HMGA2, DCHS1, ZCCHC24, GAS1, FAT4, CEMIP2, FBN3, TEAD2, OBSL1, LGR4, DBN1, STON1, SERPINH1, NFATC4, IGF2BP1, NID1, DAG1, WDFY3, COL22A1, KIRREL1
